Disease: Leukemia, Myeloid, Chronic-Phase
Species: Homo sapiens
Database: DisGeNET, all sources
UMLS: C0023474
Class: Neoplastic Process

Score 0.1 to 0.3 (2):
ABL1 BCR

Score below 0.1, mostly text-mined (70):
- CD34 (CD34 molecule)
- ABCB1 (ATP binding cassette subfamily B member 1)
- IFNA1 (interferon alpha 1)
- IFNA13 (interferon alpha 13)
- SLC22A1 (solute carrier family 22 member 1)
- TP53 (tumor protein p53)
- TBC1D9 (TBC1 domain family member 9)
- EVPL (envoplakin)
- MTTP (microsomal triglyceride transfer protein)
- IKZF1 (IKAROS family zinc finger 1)
- CASP1 (caspase 1)
- CES2 (carboxylesterase 2)
- BCL6 (BCL6 transcription repressor)
- BID (BH3 interacting domain death agonist)
- BMI1 (BMI1 proto-oncogene, polycomb ring finger)
- BMP2 (bone morphogenetic protein 2)
- BMP4 (bone morphogenetic protein 4)
- BRCA1 (BRCA1 DNA repair associated)
- CD38 (CD38 molecule)
- CDKN2A (cyclin dependent kinase inhibitor 2A)
- CSF3 (colony stimulating factor 3)
- CYP3A5 (cytochrome P450 family 3 subfamily A member 5)
- DEFA1 (defensin alpha 1)
- ERCC1 (ERCC excision repair 1, endonuclease non-catalytic subunit)
- MECOM (MDS1 and EVI1 complex locus)
- F2R (coagulation factor II thrombin receptor)
- FBN2 (fibrillin 2)
- FLT3 (fms related receptor tyrosine kinase 3)
- FUT4 (fucosyltransferase 4)
- G6PD (glucose-6-phosphate dehydrogenase)
- HIC1 (HIC ZBTB transcriptional repressor 1)
- HLA-A (major histocompatibility complex, class I, A)
- IFNA2 (interferon alpha 2)
- IFNAR1 (interferon alpha and beta receptor subunit 1)
- IFNB1 (interferon beta 1)
- IL3 (interleukin 3)
- IL3RA (interleukin 3 receptor subunit alpha)
- IRF1 (interferon regulatory factor 1)
- JUNB (JunB proto-oncogene, AP-1 transcription factor subunit)
- LIG4 (DNA ligase 4)
- SMAD1 (SMAD family member 1)
- MRC1 (mannose receptor C-type 1)
- NPM1 (nucleophosmin 1)
- NRAS (NRAS proto-oncogene, GTPase)
- POU2F1 (POU class 2 homeobox 1)
- PTPN6 (protein tyrosine phosphatase non-receptor type 6)
- SCT (secretin)
- CXCL12 (C-X-C motif chemokine ligand 12)
- SELL (selectin L)
- SIPA1 (signal-induced proliferation-associated 1)
- TGFB1 (transforming growth factor beta 1)
- TIE1 (tyrosine kinase with immunoglobulin like and EGF like domains 1)
- TNF (tumor necrosis factor)
- TP73 (tumor protein p73)
- XPC (XPC complex subunit, DNA damage recognition and repair factor)
- NR0B2 (nuclear receptor subfamily 0 group B member 2)
- CNTNAP1 (contactin associated protein 1)
- SOCS1 (suppressor of cytokine signaling 1)
- SIRT1 (sirtuin 1)
- GCA (grancalcin)
- PTPN22 (protein tyrosine phosphatase non-receptor type 22)
- NAAA (N-acylethanolamine acid amidase)
- RALGAPB (Ral GTPase activating protein non-catalytic subunit beta)
- ARHGAP24 (Rho GTPase activating protein 24)
- WDR20 (WD repeat domain 20)
- A2ML1 (alpha-2-macroglobulin like 1)
- MIR96 (microRNA 96)
- SFTPA1 (surfactant protein A1)
- DEFA1B (defensin alpha 1B)
- BSPH1 (binder of sperm protein homolog 1)
